Life stage: 143 min post first-cleavage Ce
Species: Caenorhabditis elegans
Database: WormBase development annotations
Description: The time period encompassing the 143rd minute post first cleavage at 20 Centigrade with respect to Sulston's lineage tree.
Identifier: WBls:0000254
Parent terms: is a occurrent; is a C. elegans life stage occurring during gastrulation; part of gastrulating embryo Ce

Genes expressed at this stage: WBPaper00040986 (79):
- alr-1 (Homeobox ARX homolog alr-1)
- aptf-4 (Transcription factor aptf-4)
- attf-2 (AT hook Transcription Factor family)
- B0310.2 (C2H2-type domain-containing protein;Putative zinc finger protein B0310.2)
- cdc-5L (Cell division cycle 5-like protein)
- ceh-21 (Homeobox protein ceh-21)
- ceh-27 (Homeobox domain-containing protein)
- ceh-32 (Homeobox protein ceh-32)
- ceh-36 (Homeobox protein ceh-36)
- ceh-43 (Homeobox domain-containing protein;Homeobox protein ceh-43)
- cep-1 (Transcription factor cep-1)
- cnd-1 (Neurogenic differentiation factor 1)
- cwn-1 (Protein Wnt-1)
- die-1 (C2H2-type domain-containing protein)
- dpl-1 (Transcription factor dpl-1)
- dve-1 (Homeobox protein dve-1)
- eef-1A.1 (Elongation factor 1-alpha)
- egl-27 (Egg-laying defective protein 27;GATA-type domain-containing protein)
- egl-5 (Homeobox protein egl-5)
- elt-6 (Transcription factor elt-6)
- elt-7 (Transcription factor elt-7)
- end-3 (GATA-type domain-containing protein)
- eor-1 (C2H2-type domain-containing protein;Zinc finger protein)
- F16B12.6 (DUF7747 domain-containing protein)
- F21D5.9 (C2H2-type domain-containing protein)
- F38C2.7 (C3H1-type domain-containing protein)
- fkh-4 (Forkhead box protein fkh-4)
- gadr-1 (pseudo)
- glp-1 (glp-1/Notch intracellular domain)
- his-72 (Histone H3.3 type 2)
- hlh-1 (Myoblast determination protein 1 homolog)
- hlh-26 (Helix-loop-helix protein 26)
- hmg-1.2 (High mobility group protein 1.2)
- hmg-11 (HMG)
- hnd-1 (Hand transcription factor 1)
- hsp-3 (Heat shock 70 kDa protein C)
- isw-1 (Chromatin-remodeling complex ATPase chain isw-1)
- lin-1 (ETS domain-containing protein)
- lin-11 (Protein lin-11)
- lin-13 (Zinc finger protein lin-13)
- lin-26 (Transcription factor lin-26)
- lin-39 (Homeobox protein lin-39)
- lir-2 (C2H2-type domain-containing protein)
- lsy-27 (Zinc finger protein lsy-27)
- med-2 (GATA-type domain-containing protein)
- mep-1 (MOG interacting and ectopic P-granules protein 1)
- mir-57 (ncRNA)
- mml-1 (BHLH domain-containing protein;Protein WBSCR14 homolog)
- moe-3 (CCCH-type zinc finger protein moe-3)
- myrf-2 (Myelin regulatory factor homolog 2, N-terminal)
- nfyb-1 (Nuclear transcription factor Y subunit nfyb-1)
- nhr-2 (Nuclear hormone receptor family member nhr-2)
- nhr-25 (Nuclear hormone receptor family member nhr-25)
- nhr-57 (Nuclear hormone receptor family member nhr-57)
- nhr-69 (Nuclear hormone receptor family member nhr-69)
- pal-1 (Homeobox protein pal-1)
- pbrm-1 (Bromo domain-containing protein;HMG box domain-containing protein)
- pes-1 (Forkhead box protein pes-1)
- pha-4 (Defective pharyngeal development protein 4)
- R144.3 (C2H2-type domain-containing protein)
- ref-1 (Regulator of fusion ref-1)
- sdc-2 (Sex determination and dosage compensation protein sdc-2)
- sdz-28 (BTB domain-containing protein)
- sdz-38 (C2H2-type domain-containing protein)
- sea-1 (T-box transcription factor 18)
- skr-8 (Skp1-related protein)
- sma-9 (Transcription factor sma-9)
- sup-37 (C2H2-type domain-containing protein)
- swsn-7 (ARID domain-containing protein;SWI/SNF chromatin remodeling complex subunit swsn-7)
- T22C8.3 (C2H2-type domain-containing protein)
- tbx-11 (Putative T-box protein 11)
- tbx-35 (T-box transcription factor tbx-35)
- tbx-37 (T-box protein 37)
- tbx-38 (T-box protein 38)
- tbx-8 (T-box transcription factor tbx-8)
- tlp-1 (Zinc finger protein tlp-1)
- tps-2 (Alpha,alpha-trehalose-phosphate synthase;Trehalose-6-phosphate phosphatase C-terminal domain-containing protein)
- unc-130 (Forkhead box protein unc-130)
- ZK185.1 (C2H2-type domain-containing protein;Coiled-coil domain-containing protein 52)
